Set: TG(20:0/22:2(13Z,16Z)/20:3n6)
Species: Homo sapiens
Database: Harmonizome dataset HMDB Metabolites of Enzymes
Link: http://www.hmdb.ca/metabolites/HMDB46011
Set type: metabolite
Association: protein-metabolite associations by manual literature curation
Measurement: association by literature curation

Genes (34):
- APOA1 (apolipoprotein A1)
- APOA4 (apolipoprotein A4)
- APOA5 (apolipoprotein A5)
- APOB (apolipoprotein B)
- APOC3 (apolipoprotein C3)
- APOE (apolipoprotein E)
- CD36 (CD36 molecule (CD36 blood group))
- CEL (carboxyl ester lipase)
- CES1 (carboxylesterase 1)
- CETP (cholesteryl ester transfer protein)
- CPT1A (carnitine palmitoyltransferase 1A)
- CPT1B (carnitine palmitoyltransferase 1B)
- CPT2 (carnitine palmitoyltransferase 2)
- DGAT1 (diacylglycerol O-acyltransferase 1)
- DGAT2 (diacylglycerol O-acyltransferase 2)
- LIPA (lipase A, lysosomal acid type)
- LIPC (lipase C, hepatic type)
- LIPE (lipase E, hormone sensitive type)
- LIPF (lipase F, gastric type)
- LIPG (lipase G, endothelial type)
- LPL (lipoprotein lipase)
- MGLL (monoglyceride lipase)
- MOGAT1 (monoacylglycerol O-acyltransferase 1)
- MOGAT2 (monoacylglycerol O-acyltransferase 2)
- MOGAT3 (monoacylglycerol O-acyltransferase 3)
- MTTP (microsomal triglyceride transfer protein)
- P4HB (prolyl 4-hydroxylase subunit beta)
- PLB1 (phospholipase B1)
- PNLIP (pancreatic lipase)
- PNLIPRP1 (pancreatic lipase related protein 1)
- PNLIPRP2 (pancreatic lipase related protein 2 (gene/pseudogene))
- PNPLA3 (patatin like domain 3, 1-acylglycerol-3-phosphate O-acyltransferase)
- PNPLA4 (patatin like domain 4, phospholipase and triacylglycerol lipase)
- SLC27A1 (solute carrier family 27 member 1)
